Organism: Mus musculus
Source: Mouse Genome Informatics, Mammalian Phenotype annotations of single-gene genotypes

Genes whose perturbation gives this phenotype (2):
- Alx1 (ALX homeobox 1): Alx1<em1Jian>/Alx1<em1Jian> PMID:35127681
- Six1 (sine oculis-related homeobox 1): Six1<tm1Kwk>/Six1<tm1Kwk> PMID:14695375

Further genes annotated to more specific terms (5):
- b2b383Clo
- Pax6 (paired box 6)
- Sfn (stratifin)
- sho (shorthead)
- Twsg1 (twisted gastrulation BMP signaling modulator 1)

Phenotype: abnormal external nares morphology
any structural anomaly of the anterior opening to the nasal cavity
Identifier: MP:0002235
Synonyms: abnormal anterior nares morphology; abnormal nostril morphology
Parent terms: is a abnormal nose morphology
Child terms with annotated genes: external nares atresia (1); small external nares (1); single external naris (1); absent external nares (2)
